# PMC6991993-pone.0228565.s001.xlsx-Sheet1-AURKC AURKC

Organism: Homo sapiens
Source: Enrichr library Rummagene kinases
Set type: gene sets mined from supplementary tables of open-access papers
Resource: https://rummagene.com/

Genes (50):
MSH2 BCL10 BCR BLNK BCL9 BIRC2 MDM2 BIRC5 MEN1 BCL11B MDM4 MCL1 MALT1 ADGRB3 KMT2A MARK1 MAPK1 MTOR BCL6 AXL MMP2 MAP2K4 MARK4 MLLT10 KMT2C
MN1 BCL2 MPL MBD1 BCL2L2 BCL11A MITF BCL2L1 MAP2K1 BCL3 BRAF MSH6 MET MAPK8 BRD3 BAP1 MLH1 BMPR1A MAML2 MAP3K7 BRIP1 MAP2K2 BIRC3 MRE11 BLM

Study: PMC6991993
